Organism: Mus musculus
Source: Gene Ontology annotations
Aspect: biological process
Evidence codes: IDA direct assay; IEA electronic annotation; IMP mutant phenotype; ISO sequence orthology; ISS sequence or structural similarity

Genes annotated directly (6):
- Msx1 (msh homeobox 1): involved in, IMP PMID:7914451
- Bmp2 (bone morphogenetic protein 2): acts upstream of or within, IDA PMID:7848824
- Cd34 (CD34 antigen): involved in, ISS; IEA; ISO
- Edn1 (endothelin 1): involved in, ISO; IEA
- Tgfb1 (transforming growth factor, beta 1): acts upstream of or within, IDA PMID:7848824
- Ednra (endothelin receptor type A): involved in, ISO

Further genes annotated to more specific terms (3):
- Mir875 (microRNA 875)
- Ngfr (nerve growth factor receptor (TNFR superfamily, member 16))
- Csf1 (colony stimulating factor 1 (macrophage))

GO term: positive regulation of odontogenesis
Any process that activates or increases the frequency, rate or extent of the formation and development of a tooth or teeth.
Identifier: GO:0042482
Synonyms: positive regulation of tooth development; up regulation of odontogenesis; up-regulation of odontogenesis; upregulation of odontogenesis
Parent terms: is a regulation of odontogenesis; is a positive regulation of animal organ morphogenesis
Regulates: positively regulates odontogenesis
Child terms with annotated genes: positive regulation of odontogenesis of dentin-containing tooth (3)
